Organism: Homo sapiens
Source: Human Phenotype Ontology gene annotations

Genes in whose patients this phenotype was looked for and not seen (5):
- LDB3 (LIM domain binding 3): cardiomyopathy, dilated, 2l (OMIM:621237, 0/1)
- LONP1 (lon peptidase 1, mitochondrial): CODAS syndrome (OMIM:600373, 0/1)
- NEUROG3 (neurogenin 3): congenital malabsorptive diarrhea 4 (OMIM:610370, 0/3)
- PPFIA3 (PPFI scaffold protein A3): PPFIA3-related neurodevelopmental disorder (OMIM:621122, 0/1)
- SLC35C1 (solute carrier family 35 member C1): leukocyte adhesion deficiency type II (OMIM:266265, 0/2)

Further genes annotated to more specific terms (186):
MICU1, APP, AHCY, MTO1, MRM2, ASNS, TAT, DMGDH, HS6ST2, ATP5F1A, GGT1, TFAM, BCKDHA, CBLIF, PC, SLC36A2, TMEM70, NR4A2, ALDH18A1, MMADHC, PCCB, SLC6A18, ASS1, ATP5PO, BCKDHB,
PRODH2, SLC25A4, TYMP, NAGS, UPB1, MRPS14, SLC6A19, ATP5F1D, ISCA2, OTC, IMPDH2, LYRM7, QDPR, PSPH, OPA1, ALDH4A1, MMACHC, SPR, PCK2, FOCAD, KYNU, FBP1, PDHX, TDO2, NDUFB10,
OAT, TRMT10C, NDUFS4, ABCD4, MT-ATP8, PLAU, PNPO, SLC6A20, MRPL39, MT-ND3, CA5A, GPHN, AMT, NADK2, SLC25A15, PCBD1, ALDH5A1, PET117, GLS, DNM1L, SCO1, COX8A, TMEM126B, MMAA, BCKDK,
CBS, FTCD, PHGDH, MICOS13, HAL, NGLY1, FBXL4, IBA57, MRPS2, MMUT, NDUFC2, HCFC1, MT-ND4, SLC25A13, GCH1, PAH, AASS, FAH, TALDO1, COX16, LIG3, GAMT, MAT1A, CPS1, TNFRSF11B,
MTRR, NFE2L2, TCN2, MDH1, RRM2B, COX5A, NFS1, MT-ND6, COX18, COX10, PDHA1, MPO, GLYCTK, MPV17, KARS1, IRF6, TEFM, PPM1K, ATP5MK, GLRX5, HPD, DTYMK, ABAT, GLUL, TARS2,
POLG, BCAT2, SLC19A1, DLD, MTHFD1, MTHFR, BOLA3, SLC30A10, LMBRD1, PRDX1, MCCC2, MT-TL1, ASL, ATP5F1B, SKIC3, PDP1, IARS2, MMAB, GLDC, PRODH, MT-TK, MT-ND5, ATPAF2, ARG1, GATM,
SLC7A7, MT-TW, SERAC1, MT-ND1, NDUFA13, UROC1, CD320, LIPT2, COQ9, BCS1L, SLC6A9, SARDH, UQCRC2, MRPL3, PCCA, COX6B1, ASPA, ADK, PSAT1, PCK1, SUCLG1, MT-ND2, ATP5F1E, LIPT1, MTR,
GCSH, CTH, GUCY2D, VARS2, MT-TV, MIPEP, GNMT, PTS, MT-ATP6, MCCC1, NFU1

Phenotype: Abnormal circulating amino acid concentration
Any deviation from the normal concentration of amino acid in the blood circulation.
Identifier: HP:0003112
Synonyms: Abnormal amino acid level; Abnormality of serum amino acid level; Abnormality of serum amino acid levels
Parent terms: is a Abnormal circulating carboxylic acid concentration; is a Abnormal circulating organic amino compound concentration
Child terms with annotated genes: Abnormal circulating proteinogenic amino acid concentration (171); Abnormal circulating proteinogenic amino acid derivative concentration (81); Abnormal circulating non-proteinogenic amino acid concentration (36)
